Organism: Homo sapiens
Source: Enrichr library ARCHS4 TFs Coexp
Set type: genes whose expression correlates most with the named gene across public RNA-seq samples
Resource: http://amp.pharm.mssm.edu/archs4

Genes (299):
ABCB10, AC005019.2, AC007386.3, AC007618.3, AC009474.2, AC010677.5, AC021016.7, AC023283.1, AC023491.2, AC025750.5, AC079834.1, AC091304.1, AC104306.1, ACBD3, ADORA2A, ADSL, AHCTF1, AKIRIN2, ANKRD17, ANP32B, AP4E1, ARHGAP11A, ARL11, ASCC3, ATP5MGP3,
BAG2, BAZ1B, BCLAF1, BOLL, BRIX1, CARS2, CBX3P9, CBX4, CCT5, CD2AP, CDC6, CDK12, CDK5RAP2, CHCHD10, CHML, CHP1, CLSPN, COMMD2, CSE1L, CTD-2031P19.4, CTD-2248H3.1, CUL4A, DCAF6, DDX21, DDX46,
DEAF1, DEK, DHCR7, DHFR, DIAPH3, DNAJC1, DNAJC2, DNLZ, DROSHA, DUSP13B, EBNA1BP2, ECPAS, EEF1A1P31, EEF1A1P8, EIF1AX, EIF2AK4, EIF3A, EIF3E, EIF3J, EIF3M, ENO3, EPRS1, ESRRAP2, ESRRG, ETF1,
F8A1, FAF1, FAR2P4, FBXW11P1, FSCN3, FXR1, GGPS1, GLMN, GOLGA4, GPATCH4, GSPT1, GTPBP4, HAUS6, HDGF, HEATR1, HNRNPA1P36, HNRNPA2B1, HNRNPA3, HNRNPA3P13, HNRNPA3P6, HNRNPAB, HNRNPD, HNRNPU, HOOK3, HSP90AA2P,
HSPA9, HSPB2, HSPD1, ICE1, IER2, IL2, IL21, IL3, IL31, IPO5, IPO7, KIF14, KIF20B, KIF25, KIF4A, KIFC3, KIR3DL1, KPNA4, KPNB1, KTN1, LARP1, LDAF1, LRCH3, LRRC37A, LRRC59,
LYAR, MAGEA6, MAPKAP1, METAP2, MFN2, MPHOSPH8, MTMR12, MTND3P22, NAA50, NAP1L1, NDUFB1P2, NIPBL, NOL10, NOP14, NPM1, NQO2, NSA2, NSUN2, NSUN5, NTMT1, NUCKS1, NUP153, NUP155, OR7E37P, OR7E55P,
PA2G4, PABPC1, PABPC4, PCDHGB8P, PDS5A, PFDN6, PHF3, POLA1, POM121L7P, PPP6R3, PRDX6, PRKDC, PRRC2C, PRSS30P, PSME4, PSMG1, PTP4A2, PUM3, RAD23B, RANBP2, RASGEF1A, RBCK1, RBM27, RBM28, RBM8B,
RCCD1, RNASEH1, ROCK1, ROCK2, RP11-111F5.5, RP11-122L4.2, RP11-159H3.1, RP11-220D10.1, RP11-242C24.2, RP11-254G11.1, RP11-262D11.2, RP11-274B21.1, RP11-295P9.2, RP11-342F17.1, RP11-345K20.2, RP11-352E6.2, RP11-396M11.1, RP11-401L13.4, RP11-40C6.2, RP11-430H12.2, RP11-467L13.5, RP11-468E2.4, RP11-483K5.2, RP11-555K2.2, RP11-621K7.1,
RP11-70F11.2, RP11-755J8.1, RP11-795F19.5, RP11-84H6.1, RP11-864N7.2, RP3-399J4.2, RP3-522P13.2, RP4-595K12.1, RP4-612B15.2, RP4-725G10.3, RP5-928E24.4, RPL12, RPL12P11, RPL12P15, RPL12P19, RPL12P27, RPL15P2, RPL17P26, RPL17P50, RPL22, RPL23, RPL23AP14, RPL23AP15, RPL23AP38, RPL23AP43,
RPL23AP52, RPL23AP73, RPL23AP75, RPL23AP93, RPL24P8, RPL29P7, RPL31P12, RPL31P35, RPL31P59, RPL37P23, RPL38P1, RPL3P10, RPL3P12, RPL3P3, RPL41P2, RPL41P5, RPL5P17, RPL5P30, RPL5P5, RPL6P27, RPS13, RPS13P2, RPS7P7, RPS7P8, RPS8,
RPSA2, RPSAP5, RRP1B, RSL1D1, SCRT2, SERBP1, SETD7, SETP4, SH2D1A, SIAH2, SIGLEC17P, SLK, SMARCC1, SMC4, SRPK1, SSB, SSRP1, STRN, SUZ12, SYNCRIP, TAF15, TAF3, TARS1, TASOR2, TDH,
TEAD1, TIMM9, TLK2, TNPO1, TPR, TPT1P12, TPT1P4, TPT1P9, TYW3, UBA2, UBE2K, UBE2Q1, URI1, UTP14A, UTP23, WDR43, XPO1, XPOT, YBX1, ZC3H11A, ZFP91, ZGPAT, ZNF124, ZWILCH

Set: DNAJC21 human tf ARCHS4 coexpression
